Organism: Mus musculus
Source: miEAA, GO Annotations indirect mature

microRNAs (9):
mmu-miR-135a-5p, mmu-miR-20a-5p, mmu-miR-17-5p, mmu-miR-200b-3p, mmu-miR-106a-5p, mmu-miR-541-5p, mmu-miR-9-5p, mmu-miR-16-5p, mmu-miR-15a-5p

microRNA set: astrocyte activation involved in immune response (GO:0002265)
